# ISG15

Organism: Homo sapiens
Source: miEAA, miRTarBase mature

microRNAs (2):
- hsa-miR-1-3p
- hsa-miR-146a-5p
